PD226372
Homo sapiens, Probes & Drugs

Targets (5):
- SMN1 (survival of motor neuron 1, telomeric): biochemical pActivity 5.4
- RORC (RAR related orphan receptor C): biochemical pActivity 4.62
- RAB9A (RAB9A, member RAS oncogene family): biochemical pActivity 6.3
- FFP: biochemical pActivity 4.55
- NPC1 (NPC intracellular cholesterol transporter 1): biochemical pActivity 5.9
